Progressive scapulohumeroperoneal distal myopathy
Homo sapiens, Orphanet rare diseases and associated genes

A rare genetic muscular dystrophy characterized by progressive muscle weakness in a scapulo-humero-peroneal and distal distribution, featuring wrist extensor weakness, finger and foot drop, scapular winging, mild facial weakness, contractures of the Achilles tendon, elbow, and shoulder, and diminished or absent deep tendon reflexes. A predilection for the upper extremities has been reported in some patients. Respiratory muscles are spared until late in the disease course. Age of onset, progression, and severity of the disease vary significantly between individuals. Muscle biopsy shows groups of atrophic type I fibers and increased internal nuclei.

Identifier: ORPHA:447977
Parent terms: is a Progressive muscular dystrophy

Associated genes (1):
- ACTA1 (actin alpha 1, skeletal muscle): disease-causing germline mutation(s), PMID:25938801
